Organism: Homo sapiens
Source: SynGO expert annotations, shown on human orthologs

Genes annotated directly (51):
- RPL10 (ribosomal protein L10): PMID 16452087
- RPL10A (ribosomal protein L10a): PMID 16452087
- RPL11 (ribosomal protein L11): PMID 15020595
- RPL12 (ribosomal protein L12): PMID 25211037
- RPL13 (ribosomal protein L13): PMID 25211037
- RPL13A (ribosomal protein L13a): PMID 25211037
- RPL14 (ribosomal protein L14): PMID 25211037
- RPL15 (ribosomal protein L15): PMID 25211037
- RPL17 (ribosomal protein L17): PMID 25211037
- RPL18 (ribosomal protein L18): PMID 15020595
- RPL22 (ribosomal protein L22): (Intact tissue, Genetic transformation, IP + DNA sequencing) PMID 27321671
- RPL23 (ribosomal protein L23): PMID 25211037
- RPL23A (ribosomal protein L23a): PMID 25211037
- RPL24 (ribosomal protein L24): PMID 16452087
- RPL26 (ribosomal protein L26): PMID 25211037
- RPL27 (ribosomal protein L27): PMID 25211037
- RPL27A (ribosomal protein L27a): PMID 25211037
- RPL28 (ribosomal protein L28): PMID 25211037
- RPL29 (ribosomal protein L29): PMID 16452087
- RPL32 (ribosomal protein L32): PMID 25211037
- RPL34 (ribosomal protein L34): PMID 25211037
- RPL35 (ribosomal protein L35): PMID 25211037
- RPL35A (ribosomal protein L35a): PMID 25211037
- RPL36 (ribosomal protein L36): PMID 16452087
- RPL36A (ribosomal protein L36a): PMID 25211037
- RPL37 (ribosomal protein L37): PMID 16452087
- RPL37A (ribosomal protein L37a): PMID 25211037
- RPL38 (ribosomal protein L38): PMID 16452087
- RPL4 (ribosomal protein L4): PMID 16452087
- RPL5 (ribosomal protein L5): PMID 16635246
- RPL6 (ribosomal protein L6): PMID 16635246
- RPL7 (ribosomal protein L7): PMID 16452087
- RPL7A (ribosomal protein L7a): PMID 16452087
- RPL8 (ribosomal protein L8): PMID 16452087
- RPL9 (ribosomal protein L9): PMID 16452087
- RPLP0 (ribosomal protein lateral stalk subunit P0): PMID 14532281
- RPLP2 (ribosomal protein lateral stalk subunit P2): PMID 16452087
- RPS10 (ribosomal protein S10): PMID 25211037
- RPS11 (ribosomal protein S11): PMID 25211037
- RPS12 (ribosomal protein S12): PMID 25211037
- RPS13 (ribosomal protein S13): PMID 15020595
- RPS14 (ribosomal protein S14): PMID 25211037
- RPS15A (ribosomal protein S15a): PMID 25211037
- RPS16 (ribosomal protein S16): PMID 25211037
- RPS24 (ribosomal protein S24): PMID 25211037
- RPS26 (ribosomal protein S26): PMID 25211037
- RPS27 (ribosomal protein S27): (Intact tissue, none of the above, Mass-spectrometry, Biochemical fractionation) PMID 23071613
- RPS27A (ribosomal protein S27a): PMID 25211037
- RPS28 (ribosomal protein S28): PMID 25211037
- RPS5 (ribosomal protein S5): PMID 25211037
- UBA52 (ubiquitin A-52 residue ribosomal protein fusion product 1): PMID 16452087

Synaptic term: translation at presynapse
Identifier: GO:0140236
Parent terms: under translation at synapse
